Gene list: PMC8660849-41598 2021 3027 MOESM13 ESM.xlsx-Up MSI excl-Supplementary Table 2 Differentially Expressed Genes In STAD Subtypes
Species: Homo sapiens
Database: Enrichr library Rummagene signatures
Study: PMC8660849
Set type: gene sets mined from supplementary tables of open-access papers
Resource: https://rummagene.com/

Labelled up (300):
ABCA2 ABHD10 ACBD5 ACRBP ADORA2B AHCYL2 AHSA1 ALDH18A1 ANKRD28 ANXA2 ANXA2P2 AOC2 AP1AR AP4B1 ARHGEF16 ASPH ATP10B ATP1B1 ATP2C2 ATP8A1 ATP8B1 BCCIP BTG3 CARD10 CARNMT1
CASP1 CATSPER3 CCDC112 CCDC51 CCDC68 CCDC88C CCSER1 CD2AP CDC42EP1 CDC42SE2 CDCP1 CDK5RAP3 CHAC2 CHUK CLDN7 CMTM4 CNNM4 CNOT10 CNOT6 COL9A2 COQ2 CRACR2B CTBP2 CTH CXCL1
CXCL2 CXCL3 DBNDD1 DCTPP1 DFFB DHODH DHRS4 DHRS4L1 DHRS4L2 DIS3 DLG3 DUSP4 E2F2 EAF1 EBNA1BP2 EBPL EFNA3 EFNB1 EIF1AX EIF1AY EIF4A3 EIF5A EIF5AL1 ENO1 ENY2
EPPK1 ERI2 ERLIN2 FBXO16 FBXO39 FBXO6 FKBP4 FLNB FXN GALNT7 GALNT9 GEMIN4 GGACT GLE1 GPHN GPI GPRIN3 GRSF1 GSKIP GTF2A2 GTPBP3 HAUS2 HDHD5 HPSE HSD17B1
HSPA5 IBTK IFNGR1 IL20RA IL7 IMPA1 INTS10 IRF7 KARS1 KCNK1 KCNN4 KCNRG KDELR3 KHDRBS3 KLF16 KLHDC4 KLK1 KRR1 KRTCAP3 L2HGDH LANCL1 LDHA LEO1 LILRA1 LILRA2
LILRA3 LILRA4 LILRA6 LILRB1 LILRB2 LILRB5 LONP1 LRRC8E MACIR MAP3K8 MARCHF3 MCM9 MCMBP MCU MECOM MESP1 METRN MIB2 MMACHC MOCOS MRPL15 MRPL17 MRPS2 MRPS30 MRRF
MST1R MTFP1 MTHFD2L MTUS1 MYO1E NAA10 NAB1 NARS1 NAT1 NAT2 NCLN NME1-NME2 NME2 NME2P1 NUDCD2 NUDT19 NUDT6 OPLAH OTUD4 OXSM PABPC1 PABPC3 PAWR PCDHB10 PCDHB16
PCDHB9 PCSK4 PDIK1L PDXK PDZK1IP1 PES1 PFKP PGGT1B PGK1 PLEK2 PLEKHH1 PLK2 PNPO POF1B POFUT3 POLR2H POLR3D POLRMT POSTN PPID PPIP5K2 PPM1J PPP3CA PREP PRG2
PRICKLE3 PRMT5 PRRC1 PSMA5 PTGES2 PTP4A2 PTPRK RAB11FIP1 RABGGTB RAP1GAP2 RBAK RIN1 RIN2 RNF145 RPL17 RPS18 RPUSD1 RSPH1 S100A4 S100A6 SBNO1 SERINC4 SERPINB5 SFI1 SFXN1
SH2D4A SH3BP2 SHQ1 SHROOM3 SIAE SIGMAR1 SLC16A1 SLC17A5 SLC18B1 SLC1A3 SLC25A40 SLC27A2 SLC27A5 SLC35A1 SLC39A14 SLC45A4 SLC52A3 SLC9B2 SMC5 SMNDC1 SORD SPR SPTBN1 SREBF1 STT3B
SUPV3L1 SYNCRIP SYNGR3 TFAP2A THUMPD2 THUMPD3 TIMM17A TLN2 TMEM164 TMEM167A TMEM52 TMPRSS3 TNFRSF10A TNFRSF10B TNFRSF10C TNFRSF10D TP73 TPD52 TPMT TRABD TRIM2 TRIQK TRMT11 TRMU TRUB1
TSR1 TTI2 TTLL6 UBXN2B UBXN8 UNG USP24 USP45 VDAC3 WDR74 WWC1 XPO6 XPO7 XYLB YARS1 YRDC ZCCHC7 ZFP62 ZNF354A ZNF880 ZNG1A ZNG1B ZNG1C ZNG1E ZNG1F
